GOBP_LOCOMOTOR_RHYTHM
Homo sapiens, MSigDB 2026.2.Hs, GO biological process

locomotor rhythm

Exact source: GO:0045475

Members (13):
CIART EGR1 ID2 KCND2 MC3R MTA1 MTOR NCOA2 NCOR1 PLN PTEN USP2 ZFHX3
